Heme Biosynthesis WP561
Homo sapiens, Enrichr library WikiPathways 2024 Human

Set type: genes taking part in a curated pathway
Resource: https://www.wikipathways.org/

Genes (9):
ALAD, ALAS1, ALAS2, CPOX, FECH, HMBS, PPOX, UROD, UROS
